# Pyruvate dehydrogenase phosphatase deficiency

Organism: Homo sapiens
Source: Enrichr library Rare Diseases AutoRIF Gene Lists
Set type: genes associated with a disease
Resource: https://amp.pharm.mssm.edu/geneshot/

Genes (59):
- APOE (apolipoprotein E)
- BRAF (B-Raf proto-oncogene, serine/threonine kinase)
- CCR2 (C-C motif chemokine receptor 2)
- CCR5 (C-C motif chemokine receptor 5)
- CD68 (CD68 molecule)
- CSK (C-terminal Src kinase)
- DLAT (dihydrolipoamide S-acetyltransferase)
- DLD (dihydrolipoamide dehydrogenase)
- DUSP1 (dual specificity phosphatase 1)
- EGF (epidermal growth factor)
- EPAS1 (endothelial PAS domain protein 1)
- ESRRG (estrogen related receptor gamma)
- FASN (fatty acid synthase)
- FIS1 (fission, mitochondrial 1)
- FOXO3 (forkhead box O3)
- FOXO4 (forkhead box O4)
- G6PC1 (glucose-6-phosphatase catalytic subunit 1)
- G6PD (glucose-6-phosphate dehydrogenase)
- GAPDH (glyceraldehyde-3-phosphate dehydrogenase)
- GPD1 (glycerol-3-phosphate dehydrogenase 1)
- HK2 (hexokinase 2)
- HMGCR (3-hydroxy-3-methylglutaryl-CoA reductase)
- IGF1R (insulin like growth factor 1 receptor)
- INHA (inhibin subunit alpha)
- LDLR (low density lipoprotein receptor)
- MAPK13 (mitogen-activated protein kinase 13)
- MIP (major intrinsic protein of lens fiber)
- MYC (MYC proto-oncogene, bHLH transcription factor)
- MYOG (myogenin)
- NDUFV1 (NADH:ubiquinone oxidoreductase core subunit V1)
- NOTCH1 (notch receptor 1)
- OPA1 (OPA1 mitochondrial dynamin like GTPase)
- PCNA (proliferating cell nuclear antigen)
- PDC (phosducin)
- PDHA1 (pyruvate dehydrogenase E1 subunit alpha 1)
- PDHB (pyruvate dehydrogenase E1 subunit beta)
- PDHX (pyruvate dehydrogenase complex component X)
- PDK1 (pyruvate dehydrogenase kinase 1)
- PDK2 (pyruvate dehydrogenase kinase 2)
- PDK3 (pyruvate dehydrogenase kinase 3)
- PDK4 (pyruvate dehydrogenase kinase 4)
- PDP1 (pyruvate dehydrogenase phosphatase catalytic subunit 1)
- PDP2 (pyruvate dehydrogenase phosphatase catalytic subunit 2)
- PGC (progastricsin)
- PGP (phosphoglycolate phosphatase)
- PPARGC1A (PPARG coactivator 1 alpha)
- PPM1K (protein phosphatase, Mg2+/Mn2+ dependent 1K)
- PTEN (phosphatase and tensin homolog)
- PTPN1 (protein tyrosine phosphatase non-receptor type 1)
- PTPN6 (protein tyrosine phosphatase non-receptor type 6)
- PTS (6-pyruvoyltetrahydropterin synthase)
- RET (ret proto-oncogene)
- SIRT1 (sirtuin 1)
- SRC (SRC proto-oncogene, non-receptor tyrosine kinase)
- SRI (sorcin)
- STAT5B (signal transducer and activator of transcription 5B)
- TG (thyroglobulin)
- TLR4 (toll like receptor 4)
- VDR (vitamin D receptor)
